GO term: single-stranded DNA binding
Species: Mus musculus
Database: Gene Ontology annotations
Description: Binding to single-stranded DNA.
Identifier: GO:0003697
Synonyms: ssDNA binding
Parent terms: is a DNA binding
Child terms with annotated genes: sequence-specific single stranded DNA binding (15); DNA/DNA annealing activity (8); C-rich single-stranded DNA binding (3); G-rich single-stranded DNA binding (3)
Aspect: molecular function
Evidence codes: IBA biological aspect of ancestor; IDA direct assay; IEA electronic annotation; IMP mutant phenotype; IPI physical interaction; ISO sequence orthology; ISS sequence or structural similarity; NAS non-traceable author statement

Genes annotated directly (51):
- Alyref (Aly/REF export factor): enables, IDA PMID:10786854; IEA
- Alyref2 (Aly/REF export factor 2): enables, IDA PMID:10786854; IEA
- Anxa1 (annexin A1): contributes to, ISO | enables, ISO
- Brca2 (breast cancer 2, early onset): enables, ISS; IBA; ISO; IEA
- Ctc1 (CTS telomere maintenance complex component 1): enables, IDA PMID:19119139; IEA; IBA
- Dmc1 (DNA meiotic recombinase 1): enables, IDA PMID:32610038; ISS; IBA; IEA; 1 more
- Ercc1 (excision repair cross-complementing rodent repair deficiency, complementation group 1): enables, IBA; IEA; ISO
- Ercc4 (excision repair cross-complementing rodent repair deficiency, complementation group 4): enables, IEA; IBA; ISO
- Hmces (5-hydroxymethylcytosine (hmC) binding, ES cell specific): enables, IDA PMID:31806351; IEA; IBA; ISO
- Hrob (homologous recombination factor with OB-fold): enables, IDA PMID:31467087
- Ighm (immunoglobulin heavy constant mu): contributes to, ISO
- Lonp1 (lon peptidase 1, mitochondrial): enables, IDA PMID:12657466; IBA
- Lrpprc (leucine-rich PPR-motif containing): enables, IDA PMID:12071956
- Mcm10 (minichromosome maintenance 10 replication initiation factor): enables, IEA; IBA
- Mcm4 (minichromosome maintenance complex component 4): contributes to, IMP PMID:10567526; IMP PMID:12207017; IEA; ISO | enables, IPI with Mcm6 (has input Mcm6) PMID:15917436; IPI with Mcm7 (has input Mcm7) PMID:15917436; IBA
- Mcm6 (minichromosome maintenance complex component 6): contributes to, IMP PMID:10567526; IDA PMID:12207017; IEA; ISO | enables, IPI with Mcm4 (has input Mcm4) PMID:15917436; IPI with Mcm7 (has input Mcm7) PMID:15917436; IBA
- Mcm7 (minichromosome maintenance complex component 7): contributes to, IMP PMID:12207017; IEA; ISO | enables, IPI with Mcm4 (has input Mcm4) PMID:15917436; IPI with Mcm6 (has input Mcm6) PMID:15917436; IBA
- Meiob (meiosis specific with OB domains): enables, IDA PMID:24068956; IDA PMID:24240703; IEA; ISO
- Msh3 (mutS homolog 3): contributes to, ISO
- Nabp1 (nucleic acid binding protein 1): enables, IDA PMID:16533169; ISS
- Neil3 (nei like 3 (E. coli)): enables, IDA PMID:20185759; IEA; ISO
- Nucks1 (nuclear casein kinase and cyclin-dependent kinase substrate 1): enables, IBA; ISO
- Pcbp1 (poly(rC) binding protein 1): enables, IDA PMID:15836633; IBA; IEA; ISO
- Pcbp2 (poly(rC) binding protein 2): enables, IDA PMID:24026233; IBA; IEA
- Polr3c (polymerase (RNA) III (DNA directed) polypeptide C): enables, IEA; ISS; ISO
- Pou4f1 (POU domain, class 4, transcription factor 1): enables, IDA PMID:8621561
- Pura (purine rich element binding protein A): enables, IDA PMID:10318844; IDA PMID:12933792; IEA
- Purb (purine rich element binding protein B): enables, IDA PMID:10318844; IDA PMID:12933792; IEA
- Rad18 (RAD18 E3 ubiquitin protein ligase): enables, IDA PMID:17720710; IEA
- Rad51 (RAD51 recombinase): enables, IDA PMID:22778135; IDA PMID:32610038; IEA; IBA; 1 more
- Rad51ap1 (RAD51 associated protein 1): enables, ISS; IBA; ISO
- Radx (RPA1 related single stranded DNA binding protein, X-linked): enables, IEA; ISS; IBA; ISO
- Rpa1 (replication protein A1): enables, ISS; ISO; IEA
- Rpa2 (replication protein A2): enables, ISS; IBA; ISO; IEA
- Rpa3 (replication protein A3): enables, IBA; IEA; ISO
- Shoc1 (shortage in chiasmata 1): enables, ISS; IBA; ISO
- Smc2 (structural maintenance of chromosomes 2): enables, IDA (part of single strand break repair; occurs in nucleus) PMID:20139420
- Smc4 (structural maintenance of chromosomes 4): enables, IDA (part of single strand break repair; occurs in nucleus) PMID:20139420
- Spen (spen family transcription repressor): enables, IDA PMID:10451362
- Sprtn (SprT-like N-terminal domain): enables, IEA; ISS; ISO
- Ssbp1 (single-stranded DNA binding protein 1): enables, IEA; ISS; IBA; ISO
- Ssbp3 (single-stranded DNA binding protein 3): enables, IEA; ISO PMID:10524251
- Stn1 (STN1, CST complex subunit): enables, IDA PMID:19119139; IEA
- Swsap1 (SWIM type zinc finger 7 associated protein 1): enables, ISS; IBA; ISO
- Tdp1 (tyrosyl-DNA phosphodiesterase 1): enables, IBA; ISO
- Trex1 (three prime repair exonuclease 1): enables, IDA PMID:17293595; IDA PMID:17355961
- Tsn (translin): contributes to, ISO | enables, IEA
- Tsnax (translin-associated factor X): contributes to, ISO; IEA
- Twnk (twinkle mtDNA helicase): enables, IEA; ISS; IBA; ISO
- Ybx1 (Y box protein 1): enables, IDA PMID:15282343; ISO
- Ybx3 (Y box protein 3): enables, IDA PMID:18676817; ISO

Genes annotated directly: contributes to, IEA; ISO (4):
Jchain Mlh1 Msh2 Pms2

Genes annotated directly: enables, IBA (10):
Aptx, Mcm8, Smc6, Pola1, Mcm3, Cdc45, Smc5, Mcm2, Mcm5, Mcm9

Genes annotated directly: enables, IEA; ISO (11):
- Dhx36 (DEAH-box helicase 36)
- Palb2 (partner and localizer of BRCA2)
- Cry2 (cryptochrome circadian regulator 2)
- Rexo4 (REX4, 3'-5' exonuclease)
- Top1 (topoisomerase (DNA) I)
- Xpc (xeroderma pigmentosum, complementation group C)
- Polr2h (polymerase (RNA) II (DNA directed) polypeptide H)
- Sub1 (SUB1 homolog, transcriptional regulator)
- Rad52 (RAD52 homolog, DNA repair protein)
- Ercc5 (excision repair cross-complementing rodent repair deficiency, complementation group 5)
- Top3a (topoisomerase (DNA) III alpha)

Genes annotated directly: enables, ISS; IEA; ISO (10):
Fbh1, Firrm, Hltf, Hnrnpa1, Hnrnpu, Mms22l, Nabp2, Rtf1, Samhd1, Wdr48

Genes annotated directly: enables, ISS; ISO (4):
Blm, Ddx11, Dhx9, Fam111a

Genes annotated directly: enables, ISS; IBA; IEA; ISO (4):
Rad51d, Rad51b, Tdp2, Rnf138

Genes annotated directly: enables, ISO (11):
Cnbp, Fubp3, Hmgb1, Hnrnpdl, Hnrnpk, Ighmbp2, Nme1, Nol12, Nucleolin, Ptbp1, Setmar

Genes annotated directly: enables, IEA (8):
- Alyreffm1 (Aly/REF export factor family member 1)
- Alyreffm10 (Aly/REF export factor family member 10)
- Alyreffm3 (Aly/REF export factor family member 3)
- Alyreffm5 (Aly/REF export factor family member 5)
- Pcbp3 (poly(rC) binding protein 3)
- Ssbp2 (single-stranded DNA binding protein 2)
- Ssbp4 (single stranded DNA binding protein 4)
- Ten1 (TEN1 telomerase capping complex subunit)

Complexes and other annotated entities (4):
- TDRD3-TOP3B type IA topoisomerase complex: enables, NAS PMID:23912945
- MCM complex: enables, NAS PMID:30069701
- SOSS2 complex: enables, ISS
- DNA polymerase alpha:primase complex: enables, IDA PMID:10523676

Further genes annotated to more specific terms (14):
Hnrnpa2b1, Hsf1, Pot1a, Pot1b, Rad50, Rad54l, Recql, Smarca1, Smarcal1, Terf1, Terf2, Terf2ip, Trp53, Zranb3
